Gene set: interdigit
Species: Homo sapiens
Database: Harmonizome dataset TISSUES Text-mining Tissue Protein Expression Evidence Scores
Description: The area of the hand or foot lying between adjacent digits. (BRENDA Tissue and Enzyme Source Ontology, BTO_0004670)
Set type: tissue
Association: protein-tissue associations from automated text-mining of biomedical literature
Measurement: association by text-mining

Genes (44):
MSX2, MSX1, FGF8, CYP26B1, HMGN1, BMP7, CIDEB, HOXD12, FGF4, FOXRED1, BMP4, PALS1, SULF1, HOXA13, BMPR1B, SOX9, SMAD6, ERG, HOXD13, ALDH1A2, SGCA, FAT1, DUSP6, NOG, SHH,
GREM2, RARB, BMPR1A, MYOCD, FKBP1A, MMP11, TNC, MEF2C, GDF5, RELN, BMP2, LAMP1, CAMP, GATA4, SMAD4, TGFB1, MYOG, FGFR1, TGFB2
